Organism: Homo sapiens
Source: Enrichr library GO Biological Process 2026
Set type: genes annotated to a Gene Ontology biological process
Resource: http://www.geneontology.org/

Genes (9):
CLDN1, FGF10, FZD7, JAML, LACRT, LRG1, MMP12, ODAM, WNT7A

Set: Positive Regulation of Epithelial Cell Proliferation Involved in Wound Healing (GO:0060054)
